Organism: Homo sapiens
Source: miEAA, miRTarBase mature

microRNAs (1):
- hsa-miR-18a-3p

microRNA set: DALRD3
